# TFRC

Organism: Homo sapiens
Source: miEAA, NPInter mature

microRNAs (58):
- hsa-miR-1224-3p
- hsa-miR-125a-3p
- hsa-miR-1264
- hsa-miR-1275
- hsa-miR-130a-3p
- hsa-miR-132-3p
- hsa-miR-136-3p
- hsa-miR-142-3p
- hsa-miR-149-3p
- hsa-miR-16-1-3p
- hsa-miR-186-3p
- hsa-miR-212-5p
- hsa-miR-214-5p
- hsa-miR-216a-3p
- hsa-miR-223-3p
- hsa-miR-23a-3p
- hsa-miR-23b-3p
- hsa-miR-23c
- hsa-miR-29a-3p
- hsa-miR-29b-1-5p
- hsa-miR-29b-2-5p
- hsa-miR-29c-3p
- hsa-miR-302c-3p
- hsa-miR-3064-3p
- hsa-miR-3123
- hsa-miR-3125
- hsa-miR-3133
- hsa-miR-3142
- hsa-miR-3188
- hsa-miR-3202
- hsa-miR-335-3p
- hsa-miR-362-5p
- hsa-miR-371a-3p
- hsa-miR-378a-5p
- hsa-miR-378b
- hsa-miR-378d
- hsa-miR-378e
- hsa-miR-378f
- hsa-miR-378h
- hsa-miR-378i
- hsa-miR-382-5p
- hsa-miR-383-5p
- hsa-miR-409-5p
- hsa-miR-421
- hsa-miR-422a
- hsa-miR-425-3p
- hsa-miR-4271
- hsa-miR-4458
- hsa-miR-4500
- hsa-miR-500b-5p
- hsa-miR-544a
- hsa-miR-582-3p
- hsa-miR-625-3p
- hsa-miR-6504-3p
- hsa-miR-651-5p
- hsa-miR-708-3p
- hsa-miR-769-3p
- hsa-miR-9-3p
